# G30769VJ

Organism: Homo sapiens
Source: Enrichr library GlyGen Glycosylated Proteins 2022
Set type: proteins carrying a glycan
Resource: https://www.glygen.org/

Genes (22):
- HPX (hemopexin)
- ENTPD2 (ectonucleoside triphosphate diphosphohydrolase 2)
- SLC3A2 (solute carrier family 3 member 2)
- SELL (selectin L)
- NCAM1 (neural cell adhesion molecule 1)
- LAMP2 (lysosome associated membrane protein 2)
- ALCAM (activated leukocyte cell adhesion molecule)
- BGN (biglycan)
- BPNT2 (3'(2'), 5'-bisphosphate nucleotidase 2)
- LAMP1 (lysosome associated membrane protein 1)
- FBN1 (fibrillin 1)
- LRG1 (leucine rich alpha-2-glycoprotein 1)
- LUM (lumican)
- GNS (glucosamine (N-acetyl)-6-sulfatase)
- ANPEP (alanyl aminopeptidase, membrane)
- C3 (complement C3)
- ORM2 (orosomucoid 2)
- HP (haptoglobin)
- KNG1 (kininogen 1)
- ITGB1 (integrin subunit beta 1)
- PIGR (polymeric immunoglobulin receptor)
- UGGT2 (UDP-glucose glycoprotein glucosyltransferase 2)
